Organism: Homo sapiens
Source: Harmonizome dataset DISEASES Experimental Gene-Disease Association Evidence Scores
Set type: disease
Association: gene-disease associations by integrating evidence from experimental studies
Measurement: genetic association by data aggregation from genome-wide association and other genetic association studies

Genes (47):
HLA-DQA2, RAET1L, NOTCH4, ULBP3, CTLA4, IL2RA, VWA7, ICOS, WHR1, CFB, TNXB, ATF6B, IL21, ERBB3, BLTP1, SUOX, IKZF4, RPS26, HLA-DOB, EHMT2, HLA-DQA1, RAB5B, BAG6, CCDC88B, SKIC2,
ADAD1, MICA, BAD, STX17, CDK2, IL2, IER3, PTPN2, LY6G6C, MPIG6B, PRDX5, SLC44A4, APOM, MUCL3, RPS6KA4, C6orf15, IL13, HSPA1L, PFKFB3, PRRC2A, RASAL2, CAMTA1

Gene list: alopecia areata
A hypersensitivity reaction type II disease resulting in the loss of hair on the scalp and elsewhere on the body initially causing bald spots. (Human Disease Ontology, DOID_986)
